# NR2F6 (nuclear receptor subfamily 2 group F member 6) (part 4 of 5)

Organism: Homo sapiens
Source: GTRD 20.06
Method: at least one ChIP-seq meta-cluster of the factor in the promoter, -1000 to +100 bp from the transcription start site

Bound genes, continued:
MANBAL, MANEA-DT, MANSC1, MAOB, MAP1A, MAP1LC3B, MAP1LC3B2, MAP1S, MAP2K1, MAP2K2, MAP2K3, MAP2K4, MAP2K5, MAP2K5-DT, MAP2K7, MAP3K10, MAP3K11, MAP3K12, MAP3K13, MAP3K15, MAP3K3, MAP3K4, MAP3K4-AS1, MAP3K6, MAP3K8,
MAP3K9, MAP3K9-DT, MAP4, MAP4K1, MAP4K2, MAP4K3-DT, MAP4K5, MAP7D2, MAPDA, MAPK1, MAPK11, MAPK13, MAPK14, MAPK15, MAPK1IP1L, MAPK3, MAPK6, MAPK6-DT, MAPK8, MAPK8IP2, MAPK8IP3, MAPKAPK3, MAPKAPK5, MAPKAPK5-AS1, MAPKBP1,
MAPRE2, MAPT, MARCHF10, MARCHF2, MARCHF4, MARCHF5, MARCHF6, MARCHF6-DT, MARCHF7, MARCHF8, MARCHF9, MARCKS, MARCKSL1, MARF1, MARK2, MARK2P19, MARK4, MARVELD2, MASP1, MASP2, MAST2, MAST3, MAST4, MASTL, MAT1A,
MAT2A, MAT2B, MATCAP1, MATCAP2, MATK, MATN1, MATR3, MAVS, MAZ, MB, MBD1, MBD2, MBD3, MBD5, MBD6, MBIP, MBL1P, MBL2, MBLAC1, MBLAC2, MBNL1, MBNL2, MBNL3, MBTPS1, MBTPS2,
MC5R, MCAT, MCC, MCCC1, MCEE, MCF2L, MCF2L2, MCFD2, MCHR1, MCL1, MCM10, MCM2, MCM3, MCM3AP-AS1, MCM4, MCM7, MCM8, MCM8-AS1, MCM9, MCMBP, MCOLN1, MCRIP1, MCRIP2, MCU, MDC1,
MDFIC, MDH1B, MDH2, MDK, MDM2, MDM4, MDN1, MDS2, MEA1, MEAF6, MEAK7, MECOM, MECR, MED1, MED12L, MED13, MED14, MED15, MED15P9, MED16, MED18, MED23, MED24, MED26, MED27,
MED4, MED8, MED9, MEF2C, MEF2C-AS1, MEI1, MEIOB, MEIS1, MEIS2, MELK, MELTF, MEMO1, MEP1A, MEPCE, MERTK, MESD, MEST, MET, METAP1, METAP1D, METAP2, Metazoa_SRP, METRN, METTL1, METTL13,
METTL14, METTL15, METTL16, METTL17, METTL22, METTL23, METTL25, METTL25B, METTL26, METTL27, METTL2A, METTL2B, METTL3, METTL4, METTL8, METTL9, MEX3A, MEX3D, MFAP1, MFAP3, MFF, MFF-DT, MFGE8, MFHAS1, MFN2,
MFNG, MFSD1, MFSD11, MFSD12, MFSD2B, MFSD6, MFSD8, MGA, MGAT1, MGAT4A, MGAT4B, MGAT5, MGME1, MGRN1, MGST2, MHENCR, MIA2, MIA3, MIAT, MIB1, MICA, MICA-AS1, MICAL1, MICAL3, MICB,
MICOS10, MICOS10-DT, MICU1, MICU3, MID1IP1, MIDEAS, MIDEAS-AS1, MIDN, MIEF1, MIEF2, MIEN1, MIER2, MIF, MIGA1, MIGA2, MILR1, MIMS1, MINCR, MINDY1, MINDY2, MINDY2-DT, MINDY3, MINK1, MINPP1, MIOS,
MIPEP, MIPEPP3, MIPOL1, MIR100HG, MIR101-2, MIR1205, MIR1207, MIR1208, MIR1250, MIR1302-3, MIR130AHG, MIR145, MIR146B, MIR148A, MIR149, MIR153-1, MIR1538, MIR17HG, MIR1915, MIR1915HG, MIR193BHG, MIR194-2HG, MIR210, MIR210HG, MIR2113HG,
MIR22HG, MIR300, MIR3124, MIR3131, MIR3142HG, MIR3180-4, MIR3180-5, MIR3188, MIR3189, MIR3193, MIR3195, MIR3196, MIR3199-2, MIR325HG, MIR33A, MIR34AHG, MIR3613, MIR3622B, MIR3649, MIR3659, MIR3677, MIR3678, MIR3680-2, MIR3681HG, MIR375,
MIR3928, MIR3936HG, MIR3976HG, MIR4252, MIR429, MIR4317, MIR4421, MIR4422HG, MIR4425, MIR4435-1, MIR4435-2, MIR4435-2HG, MIR4437, MIR4449, MIR4453HG, MIR4470, MIR4472-2, MIR449C, MIR4505, MIR4512, MIR4519, MIR4521, MIR4522, MIR4525, MIR4531,
MIR4664, MIR4672, MIR4673, MIR4674, MIR4692, MIR4713HG, MIR4716, MIR4727, MIR4729, MIR4734, MIR4740, MIR4754, MIR4999, MIR499B, MIR5087, MIR5091, MIR5093, MIR5189, MIR524, MIR548AW, MIR548H2, MIR548U, MIR549A, MIR550B1, MIR5694,
MIR5696, MIR5707, MIR5708, MIR6089, MIR6131, MIR618, MIR626, MIR638, MIR640, MIR641, MIR6508, MIR6745, MIR6771, MIR6781, MIR6786, MIR6815, MIR6821, MIR6823, MIR6853, MIR6864, MIR6865, MIR6882, MIR6892, MIR7-3, MIR7-3HG,
MIR7155, MIR759, MIR762HG, MIR7973-1, MIR9-3HG, MIR924HG, MIR933, MIR95, MIRLET7I, MIRLET7IHG, MISFA, MISO1, MISP3, MITD1, MIX23, MIXL1, MKKS, MKLN1, MKNK1, MKRN1, MKRN2, MKS1, MLEC, MLF2, MLH3,
MLKL, MLLT1, MLLT10, MLLT3, MLLT6, MLPH, MLST8, MLX, MLXIP, MLYCD, MMAB, MMADHC-DT, MMD, MMEL1, MMEL1-AS1, MMP11, MMP15, MMP17, MMP19, MMRN2, MMS19, MMUT, MNAT1, MNT, MOAP1,
MOB1B, MOB3A, MOB3B, MOB4, MOCOS, MOCS1, MOGAT2, MOGAT3, MOGS, MOK, MON1A, MON2, MON2-AS1, MORF4L1, MORF4L2, MORN2, MOSPD2, MOV10, MOV10L1, MPDU1, MPDU1-AS1, MPG, MPHOSPH10, MPHOSPH8, MPHOSPH9,
MPI, MPIG6B, MPLKIP, MPND, MPP1, MPPE1, MPPED2, MPRIP, MPST, MPV17, MPV17L, MPZ, MPZL1, MPZL3, MRAS, MRC2, MREG, MRFAP1L1, MRFAP1L2, MRI1, MRM1, MRM3, MRNIP, MRNIP-DT, MRO,
MROH1, MROH3P, MROH7, MROH7-TTC4, MRPL1, MRPL10, MRPL11, MRPL12, MRPL14, MRPL15, MRPL16, MRPL17, MRPL18, MRPL19, MRPL2, MRPL20, MRPL20-AS1, MRPL21, MRPL22, MRPL23-AS1, MRPL24, MRPL27, MRPL28, MRPL3, MRPL30,
MRPL32, MRPL35, MRPL36, MRPL37, MRPL38, MRPL39, MRPL4, MRPL40, MRPL41, MRPL42, MRPL43, MRPL44, MRPL45, MRPL46, MRPL47, MRPL48, MRPL49, MRPL50, MRPL51, MRPL53, MRPL55, MRPL9, MRPS10, MRPS11, MRPS12,
MRPS14, MRPS15, MRPS16, MRPS17, MRPS18A, MRPS2, MRPS21, MRPS22, MRPS23, MRPS24, MRPS25, MRPS26, MRPS27, MRPS28, MRPS30, MRPS30-DT, MRPS31, MRPS31P5, MRPS33, MRPS34, MRPS35, MRPS5, MRRF, MRS2, MRTFA,
MRTFB, MRTO4, MS4A6A, MSANTD1, MSANTD4, MSH3, MSH5, MSH5-SAPCD1, MSH6, MSI2, MSL1, MSL2, MSL3, MSMO1, MSR1, MSRB1, MSRB2, MST1, MST1L, MSTO1, MSX1, MT1A, MT1G, MT2A, MTA1,
MTA2, MTA3, MTAP, MTARC1, MTARC2, MTCH2P2, MTCL1, MTCL2, MTCO1P25, MTCO1P39, MTCO3P47, MTCP1, MTDH, MTERF1, MTERF3, MTERF4, MTF1, MTF2, MTFR1L, MTG1, MTG2, MTHFD1L, MTHFD2, MTHFD2L, MTHFR,
MTIF2, MTIF3, MTLN, MTM1, MTMR12, MTMR4, MTMR9, MTNAP1, MTO1, MTOR, MTPAP, MTRES1, MTRF1, MTRF1L, MTRFR, MTRR, MTSS1, MTSS2, MTTP, MTUS1, MTUS1-DT, MTX1, MTX2, MUC1, MUC12,
MUC12-AS1, MUC3A, MUL1, MUS81, MUSTN1, MUTYH, MVB12A, MVB12B, MVD, MVK, MVP, MXD1, MXD3, MXI1, MXRA7, MXRA8, MYADM, MYBBP1A, MYBPC1, MYBPHL, MYCBP2, MYCL, MYD88, MYDGF, MYEOV,
MYG1, MYH10, MYH11, MYH7, MYH9, MYH9-DT, MYL12-AS1, MYL12A, MYL12B, MYL4, MYL5, MYL6, MYL6B-AS1, MYLIP, MYLK, MYLK3, MYO10, MYO15A, MYO15B, MYO18A, MYO18B, MYO19, MYO1B, MYO1B-AS1, MYO1C,
MYO3B-AS1, MYO5B, MYO5C, MYO7A, MYO9A, MYO9B, MYOCOS, MYOF, MYOM1, MYOM3, MYORG, MYRF-AS1, MYSM1, MZF1, MZT2B, N4BP1, N4BP2, N4BP2L1, N4BP2L2, NAA10, NAA15, NAA16, NAA20, NAA38, NAA40,
NAA50, NAA60, NAAA, NAALAD2, NAALADL1, NAB2, NABP1, NABP2, NACA, NACC1, NADK, NADK2, NADSYN1, NAE1, NAF1, NAGA, NAGK, NAGLU, NAGPA, NAGPA-AS1, NAGS, NAIF1, NALT1, NAMPT, NAMPT-AS1,
NANOGP8, NANOS2, NANS, NAPA, NAPB, NAPEPLD, NAPG, NASP, NAT10, NAT14, NAT8, NAT9, NAV2, NBAS, NBEAL1, NBEAL2, NBPF11, NBPF12, NBPF19, NBPF25P, NBPF9, NBR1, NBR2, NCAM1, NCAPD2,
NCAPD3, NCAPH2, NCBP2, NCBP2-AS1, NCBP2AS2, NCBP3, NCDN, NCEH1, NCKAP1, NCKAP5L, NCLN, NCMAP, NCOA2, NCOA3, NCOA4, NCOA5, NCOA6, NCOA7, NCOR1, NCOR2, NCR1, NCSTN, NDC1, NDC80, NDE1,
NDEL1, NDOR1, NDRG1, NDRG2, NDRG3, NDRG4, NDST1, NDST2, NDUFA10, NDUFA12, NDUFA13, NDUFA2, NDUFA3, NDUFA6, NDUFA6-DT, NDUFA7, NDUFA9, NDUFAB1, NDUFAF1, NDUFAF3, NDUFAF4, NDUFAF5, NDUFAF6, NDUFAF7, NDUFB10,
NDUFB3, NDUFB5, NDUFB6, NDUFB7, NDUFB9, NDUFC1, NDUFC2, NDUFC2-KCTD14, NDUFS1, NDUFS3, NDUFS4, NDUFS5, NDUFS6, NDUFS7, NDUFS8, NDUFV1, NDUFV1-DT, NDUFV2, NEAT1, NECAP2, NECTIN1, NECTIN2, NECTIN3, NEDD1, NEDD4,
NEDD4L, NEDD9, NEIL2, NEK1, NEK10, NEK11, NEK2, NEK3, NEK4, NEK5, NEK6, NEK7, NEK8, NEK9, NELFA, NELFB, NELFCD, NELFE, NEMF, NEMP1, NEMP2, NEMP2-DT, NENF, NEPRO-AS1, NES,
NET1, NETO2, NEU1, NEU4, NEURL1, NEURL2, NEURL3, NEURL4, NEUROD4, NF1, NF2, NFAT5, NFATC3, NFATC4, NFE2, NFE2L1, NFE2L1-DT, NFE2L2, NFIA, NFIA-AS1, NFIB, NFIC, NFIL3, NFIX, NFKB2,
NFKBIA, NFKBID, NFKBIE, NFKBIL1, NFKBIZ, NFRKB, NFS1, NFXL1, NFYA, NFYC, NGEF, NGFR, NGLY1, NGRN, NHEJ1, NHERF2, NHLRC1, NHLRC3, NHLRC4, NHP2, NHSL1, NHSL3, NIBAN1, NIBAN2, NIBAN3,
NICN1, NID1, NID2, NIF3L1, NIFK-AS1, NINJ1, NINJ2, NINL, NIP7, NIPAL3, NIPBL, NIPSNAP1, NIPSNAP2, NISCH, NIT2, NKAIN1, NKAIN4, NKAP, NKAPP1, NKD1, NKIRAS1, NKIRAS2, NKPD1, NKTR, NKX6-3,
NLE1, NLK, NLRC4, NLRC5, NLRP1, NLRP14, NLRP2, NLRP6, NLRX1, NMBR, NME1, NME1-NME2, NME4, NME6, NME9, NMNAT1, NMNAT3, NMRAL1, NMT1, NMU, NNMT, NNT, NOA1, NOB1, NOC2L,
NOC3L, NOC4L, NOCT, NOD2, NODAL, NOL10, NOL11, NOL12, NOL3, NOL4L, NOL6, NOL7, NOL8, NOL9, NOLC1, NOM1, NOMO1, NOMO2, NOMO3, NOP10, NOP14, NOP16, NOP2, NOP56, NOP58,
NORAD, NOS3, NOSIP, NOTCH1, NOTCH3, NOTUM, NOVA1, NOVA1-DT, NOXA1, NOXO1, NPAP1, NPAS1, NPAS2, NPAT, NPC1, NPC1L1, NPDC1, NPEPPS, NPEPPSP1, NPHP1, NPHP4, NPHS1, NPIPB2, NPL, NPLOC4,
NPM2, NPM3, NPPA-AS1, NPPB, NPR3, NPRL2, NPRL3, NPSR1-AS1, NPTXR, NPW, NPY6R, NQO1, NQO1-AS1, NQO1-DT, NQO2, NQO2-AS1, NR0B2, NR1D1, NR1D2, NR1H2, NR1H3, NR1H4, NR1I3, NR2C1, NR2C2,
NR2E1, NR2F1, NR2F2, NR2F2-AS1, NR2F6, NR3C1, NR4A1, NR6A1, NRAS, NRAV, NRBP1, NRDC, NRDE2, NRF1, NRG4, NRIP1, NRIP3, NRL, NRN1L, NRP1, NRSN2, NRSN2-AS1, NRXN2, NSA2, NSD2,
NSD3, NSFL1C, NSG2, NSL1, NSMCE1, NSMCE1-DT, NSMCE2, NSMF, NSRP1, NSUN3, NSUN4, NSUN5, NSUN6, NSUN7, NT5C2, NT5DC2, NT5DC3, NT5DC4, NT5E, NT5M, NTAN1, NTHL1, NTNG1, NTRK3, NUB1,
NUBP1, NUBP2, NUCB1, NUCB2, NUCKS1, NUCLEOLIN, NUDC, NUDCD2, NUDT13, NUDT14, NUDT17, NUDT19, NUDT22, NUDT3, NUDT4, NUDT5, NUDT6, NUDT7, NUDT8, NUDT9, NUF2, NUFIP1, NUFIP2, NUMA1, NUP107,
NUP133, NUP153, NUP155, NUP160, NUP188, NUP205, NUP210, NUP214, NUP35, NUP42, NUP43, NUP50, NUP50-DT, NUP54, NUP58, NUP62, NUP62CL, NUP93, NUP93-DT, NUP98, NUPR1, NUS1, NUSAP1, NUTF2, NUTM1,
NUTM2A-AS1, NXF1, NXN, NXPH1, NXPH3, NXPH4, NYAP1, OAF, OARD1, OAS1, OAT, OAZ2, OAZ3, OBSCN, OBSCN-AS1, OBSL1, OCEL1, OCIAD1, OCRL, ODAD1, ODAD3, ODAD4, ODC1, ODF2, ODR4,
OGA, OGDH, OGDHL, OGFOD2, OGFOD3, OGFR, OGFR-AS1, OGG1, OGT, OIP5, OIP5-AS1, OLA1, OLFM1, OLFM2, OLFML3, OLMALINC, OLR1, OMA1, ONECUT1, OPA1, OPLAH, OPRM1, OPTN, OR10C1, OR2F1,
OR4K2, OR7E14P, OR8Q1P, ORAI1, ORAI3, ORC1, ORC3, ORC4, ORC5, ORC6, ORM1, ORM2, ORMDL1, ORMDL3, OS9, OSBP2, OSBPL10, OSBPL3, OSBPL5, OSBPL6, OSBPL7, OSBPL8, OSBPL9, OSCAR, OSER1,
OSER1-DT, OSGEPL1, OSGEPL1-AS1, OSGIN1, OSMR, OSR2, OST4, OTOAP1, OTOP2, OTUB2, OTUD4, OTUD6B, OTUD6B-AS1, OTUD7B, OTULIN, OTULIN-DT, OTX1, OVCA2, OVGP1, OXA1L, OXA1L-DT, OXLD1, OXNAD1, OXR1, OXSM,
OXT, P2RX4, P2RX6, P2RX7, P2RY2, P2RY6, P3H1, P3H2, P3H2-AS1, P3H3, P3H4, P4HA1, PA2G4, PABIR1, PABPC1L, PABPC4, PABPN1, PACRG, PACRGL, PACSIN2, PACSIN3, PADI1, PAFAH1B3, PAFAH2, PAH,
PAICS, PAIP1, PAIP2, PAK2, PAK4, PALB2, PALM, PALM3, PALMD, PAM16, PAN2, PAN3, PANK1, PANK2, PAOX, PAPLN, PAPOLA, PAPSS1, PAPSS2, PAQR4, PAQR7, PAQR8, PARAIL, PARD3, PARD6B,
PARGP1, PARK7, PARL, PARN, PARP1, PARP10, PARP11, PARP12, PARP16, PARP2, PARP3, PARP4, PARP6, PART1, PARVB, PASK, PATJ, PATL2, PATZ1, PAWR, PAX6, PAX8, PAX8-AS1, PAXBP1, PAXIP1,
PBK, PBRM1, PBX1, PBX1-AS1, PBX2, PBXIP1, PC, PCBD1, PCBD2, PCBP1, PCBP1-AS1, PCBP2, PCBP4, PCCA, PCCB, PCDH1, PCDH9, PCDHB16, PCDHGA3, PCDHGB1, PCED1A, PCED1B, PCGF1, PCGF2, PCGF3,
PCGF5, PCGF6, PCID2, PCIF1, PCK1, PCK2, PCLAF, PCM1, PCMT1, PCNA, PCNX1, PCNX3, PCNX4, PCNX4-DT, PCOLCE, PCOLCE2, PCSK1, PCSK7, PCSK9, PCTP, PCYT1A, PCYT1B, PCYT2, PDAP1, PDCD1,
PDCD10, PDCD2, PDCD2L, PDCD6, PDCD6IP, PDCD6IPP2, PDCD7, PDCL3, PDE11A, PDE2A, PDE2A-AS1, PDE3B, PDE4A, PDE4C, PDE4D, PDE4D-AS1, PDE4DIP, PDE5A, PDE6D, PDE7A, PDE7B-AS1, PDE8A, PDE9A, PDF, PDGFB,
PDGFC, PDGFRB, PDGFRL, PDHB, PDIA2, PDIA3, PDIA5, PDIA6, PDIK1L, PDK1, PDK2, PDK3, PDK4, PDLIM1, PDLIM1P4, PDLIM2, PDLIM5, PDLIM7, PDP1, PDP2, PDPK1, PDPR, PDPR2P, PDRG1, PDS5A,
PDS5B, PDSS1, PDSS2, PDXDC1, PDXDC2P, PDXDC2P-NPIPB14P, PDXK, PDXP, PDYN-AS1, PDZD11, PDZD7, PDZD9, PDZK1, PDZK1IP1, PEAK3, PEBP1, PECAM1, PELATON, PELI1, PELP1, PELP1-DT, PEMT, PEPD, PER1, PER2,
PER3, PERP, PES1, PET100, PET117, PEX11A, PEX11B, PEX11G, PEX12, PEX13, PEX14, PEX16, PEX19, PEX2, PEX26, PEX3, PEX5, PEX5L, PEX6, PFAS, PFDN4, PFDN5, PFKFB1, PFKFB4, PFKM,
PFN1, PFN2, PGAM1, PGAM5, PGAP1, PGAP2, PGAP4, PGBD1, PGBD4, PGBD5, PGC, PGD, PGF, PGGT1B, PGK1, PGLS-DT, PGLYRP2, PGM1, PGP, PGRMC1, PGRMC2, PGS1, PHACTR1, PHACTR2, PHACTR4,
PHAX, PHB1, PHB2, PHC1, PHC2, PHC3, PHETA1, PHF1, PHF10, PHF12, PHF13, PHF14, PHF19, PHF20, PHF20L1, PHF21A, PHF23, PHF5A, PHF7, PHF8, PHKA2, PHKB, PHKG2, PHLDA1, PHLDA2,
PHLDA3, PHLDB1, PHLDB2, PHLDB3, PHLPP1, PHOSPHO1, PHOSPHO2, PHRF1, PHTF1, PHYH, PHYHD1, PHYHIP, PHYKPL, PI16, PI4K2B, PI4KA, PI4KAP1, PI4KAP2, PI4KB, PIANP, PIAS1, PIAS4, PICALM, PIDD1, PIERCE1,
PIEZO1, PIGB, PIGBOS1, PIGC, PIGF, PIGG, PIGH, PIGK, PIGL, PIGM, PIGO, PIGQ, PIGU, PIGV, PIGW, PIH1D1, PIK3AP1, PIK3C2B, PIK3C3, PIK3CA, PIK3CA-DT, PIK3IP1, PIK3R1, PIK3R2, PIK3R3,
PIK3R4, PIKFYVE, PIM1, PIM3, PIMREG, PINK1, PINX1, PIP4K2B, PIP4P1, PIP4P2, PIP5K1A, PIP5K1B, PIP5K1C, PIP5KL1, PIPOX, PISD, PITHD1, PITPNA, PITPNB, PITPNM1, PITPNM3, PITRM1, PITX1, PITX1-AS1, PIWIL2,
PJA2, PKD1, PKD1L2, PKD1P2, PKD1P6, PKD2, PKD2L2, PKDCC, PKIB, PKIG, PKLR, PKM, PKMYT1, PKN1, PKN2, PKP2, PKP3, PKP4, PLA2G12A, PLA2G12B, PLA2G15, PLA2G2E, PLA2G4D, PLA2G6, PLAAT5,
PLAG1, PLAGL2, PLAT, PLAUR, PLBD2, PLCD3, PLCG1, PLCH2, PLCXD1, PLCXD2, PLD1, PLD3, PLD6, PLEC, PLEK2, PLEKHA2, PLEKHA4, PLEKHA5, PLEKHA6, PLEKHA7, PLEKHA8, PLEKHB1, PLEKHB2, PLEKHF1, PLEKHG2,
PLEKHG3, PLEKHG4, PLEKHG5, PLEKHG6, PLEKHH1, PLEKHH2, PLEKHH3, PLEKHJ1, PLEKHM1, PLEKHM1P1, PLEKHM3, PLEKHN1, PLEKHO2, PLG, PLGRKT, PLIN2, PLIN4, PLK2, PLK3, PLK4, PLOD2, PLOD3, PLPP1, PLPP2, PLPP4,
PLPP6, PLPP7, PLPPR1, PLS1, PLS3, PLSCR1, PLSCR2, PLSCR3, PLSCR4, PLVAP, PLXDC1, PLXNB1, PLXNB3, PLXND1, PM20D2, PMEL, PMM1, PMP22, PMPCA, PMPCB, PMS1, PMS2, PMS2CL, PMS2P3, PMVK,
PNCK, PNISR, PNKD, PNKP, PNMT, PNN, PNO1, PNP, PNPLA1, PNPLA2, PNPLA3, PNPLA6, PNPLA7, PNPT1, PNRC1, PNRC1-DT, PNRC2, POC1A, POC1B-GALNT4, POC5, POFUT1, POFUT3, POFUT4, POGK, POGLUT1,
POGLUT2, POGLUT3, POGZ, POLA1, POLB, POLD1, POLD2, POLD3, POLDIP2, POLDIP3, POLE, POLE3, POLG, POLG-DT, POLH, POLI, POLL, POLM, POLN, POLQ, POLR1A, POLR1B, POLR1C, POLR1F, POLR1H,
POLR1HASP, POLR2B, POLR2C, POLR2D, POLR2E, POLR2F-AS1, POLR2H, POLR2I, POLR2J, POLR2J3-UPK3BL2, POLR2J4, POLR2K, POLR2L, POLR2M, POLR3A, POLR3B, POLR3E, POLR3G, POLR3H, POLR3K, POM121, POM121C, POMGNT1, POMK, POMP,
POMT1, POMT2, PON2, PON3, POP4, POP7, POR, POTEF, POU2AF1, POU4F1, POU6F1, POU6F2, POU6F2-AS1, PPA1, PPA2, PPARA, PPARD, PPARG, PPARGC1A, PPAT, PPCDC, PPEF1, PPFIA3, PPFIBP2, PPHLN1,
PPIA, PPIAP63, PPIAP68, PPID, PPIF, PPIG, PPIH, PPIL1, PPIL3, PPIL4, PPIL6, PPIP5K2, PPL, PPM1A, PPM1B, PPM1H, PPM1J, PPM1M, PPM1N, PPME1, PPOX, PPP1CA, PPP1CB, PPP1CC, PPP1R11,
PPP1R12A, PPP1R12B, PPP1R12C, PPP1R13L, PPP1R15A, PPP1R15B, PPP1R16B, PPP1R1B, PPP1R21, PPP1R26-AS1, PPP1R35, PPP1R37, PPP1R3B, PPP1R3C, PPP1R3E, PPP1R7, PPP1R9A, PPP1R9B, PPP2CA, PPP2CB, PPP2R1A, PPP2R1B, PPP2R3B, PPP2R3C, PPP2R5A,
PPP2R5B, PPP2R5C, PPP3CB-AS1, PPP3CC, PPP3R1, PPP4C, PPP4R1, PPP4R2, PPP4R3A, PPP4R3B, PPP4R3B-DT, PPP6C, PPP6R1, PPP6R2, PPP6R3, PPRC1, PPT1, PPT2, PPT2-EGFL8, PPTC7, PRAG1, PRAME, PRAME-AS, PRANCR, PRAP1,
PRCC, PRCD, PRDM1, PRDM10, PRDM10-DT, PRDM11, PRDM16, PRDM4, PRDM8, PRDX1, PRDX4, PREB, PRELID1, PRELID1P7, PRELID2, PRELID3B, PREP, PREPL, PREX1, PRG3, PRH1, PRH1-PRR4, PRICKLE3, PRIM1, PRIM2,
PRIMPOL, PRKAB1, PRKACA, PRKAG1, PRKAR1B, PRKAR1B-AS1, PRKAR2B, PRKCA, PRKCD, PRKCE, PRKCH, PRKCSH, PRKCZ, PRKCZ-DT, PRKD1, PRKD2, PRKD3, PRKD3-DT, PRKDC, PRKG1-AS1, PRKG2-AS1, PRKN, PRKRIP1, PRLHR, PRLR,
PRM3, PRMT1, PRMT2IP, PRMT5, PRMT5-DT, PRMT7, PRMT9, PRND, PRO1804, PROC, PROCA1, PRODH2, PRORP, PRORSD1P, PROSER1, PROSER2, PROSER2-AS1, PROSER3, PROX1, PROZ, PRP4K, PRPF18, PRPF31, PRPF38A, PRPF4,
PRPF40A, PRPF40B, PRPF6, PRPF8, PRPH, PRPSAP1, PRR13, PRR14L, PRR3, PRR36, PRR4, PRR5, PRR5L, PRR7, PRRC2A, PRRC2B, PRRC2C, PRRG2, PRRT1, PRRT1B, PRRT2, PRRT3-AS1, PRSS12, PRSS16, PRSS22,
PRSS27, PRSS36, PRSS51, PRTG, PRUNE1, PRUNE2, PRXL2A, PRXL2B, PSCA, PSD, PSD4, PSEN1, PSG8, PSKH1, PSMA1, PSMA2, PSMA3, PSMA3-AS1, PSMA5, PSMA6, PSMA7, PSMB1, PSMB2, PSMB3, PSMB6,
PSMB7, PSMB9, PSMC1, PSMC2, PSMC3, PSMC3IP, PSMC4, PSMD1, PSMD11, PSMD12, PSMD13, PSMD2, PSMD3, PSMD4, PSMD5, PSMD6, PSMD7, PSMD7-DT, PSMD8, PSMD9, PSME1, PSME2P3, PSME3, PSME4, PSMF1,
PSMG3, PSMG3-AS1, PSMG4, PSORS1C1, PSPH, PSRC1, PSTK, PSTPIP1, PTAR1, PTBP1, PTBP3, PTCD1, PTCD2, PTCD3, PTCH1, PTCH2, PTDSS1, PTDSS2, PTEN, PTER, PTGDR2, PTGDS, PTGES2, PTGES2-DT, PTGES3,
PTGES3L, PTGES3L-AARSD1, PTGFRN, PTGIR, PTGR1, PTGR2, PTK2, PTK2B, PTK6, PTK7, PTMA, PTMS, PTP4A1, PTP4A2, PTP4A3, PTPA, PTPDC1, PTPMT1, PTPN11, PTPN12, PTPN18, PTPN23, PTPN4, PTPN6, PTPN7,
PTPRG, PTPRH, PTPRK, PTPRM, PTPRN, PTPRS, PTPRU, PTRH1, PTRH2, PTS, PUDP, PUF60, PUM1, PUM2, PURA, PURPL, PUS1, PUS10, PVR, PVT1, PWP1, PWWP2B, PXDC1, PXK, PXMP2,
PXMP4, PXN, PXT1, PXYLP1, PYCARD-AS1, PYCR1, PYCR2, PYGB, PYGL, PYGM, PYGO2, PYM1, PYROXD1, PYROXD2, PYURF, PYY, QARS1, QNG1, QPCTL, QRFP, QRICH1, QRICH2, QSER1, QSOX1, QSOX2,
QTGAL, QTMAN, QTRT1, R3HCC1, R3HDM1, R3HDM2, R3HDM2-DT, R3HDML-AS1, RAB10, RAB11A, RAB11B, RAB11FIP1, RAB11FIP2, RAB11FIP3, RAB11FIP4, RAB11FIP5, RAB13, RAB14, RAB17, RAB17-DT, RAB18, RAB20, RAB22A, RAB24, RAB26,
RAB27A, RAB2A, RAB2B, RAB30, RAB30-DT, RAB31, RAB32, RAB33B, RAB33B-AS1, RAB37, RAB3A, RAB3B, RAB3C, RAB3D, RAB3GAP2, RAB3IL1, RAB3IP, RAB3IP-DT, RAB40C, RAB42, RAB43, RAB5B, RAB5C, RAB5IF, RAB6A,
RAB7A, RAB8A, RAB8B, RABAC1, RABEP2, RABGAP1, RABGAP1L, RABGAP1L-DT, RABGEF1, RABGGTA, RABGGTB, RABL2A, RABL2B, RABL3, RAC1, RACK1, RAD1, RAD17, RAD18, RAD23A, RAD23B, RAD50, RAD51C, RAD52, RAD54B,
RAD54L, RAD9A, RAD9B, RAF1, RAG1, RAI1, RAI14, RALA, RALB, RALGAPA1, RALGAPA1P1, RALGAPA2, RALGDS, RALGPS1, RALGPS2, RALY, RAMP1, RAN, RANBP1, RANBP10, RANBP2, RANBP3, RANBP3-DT, RANBP6, RANBP9,
RANGRF, RAP1A, RAP1B, RAP1GAP, RAP1GAP2, RAP2A, RAP2C, RAP2C-AS1, RAPGEF3, RAPGEF5, RAPGEF6, RAPH1, RARA, RARB, RARRES2, RARS1, RARS2, RASA1, RASA2, RASAL2, RASAL2-AS1, RASAL3, RASD1, RASGRF1, RASGRP2,
RASIP1, RASL10B, RASSF1, RASSF1-AS1, RASSF2, RASSF4, RASSF5, RASSF7, RAVER1, RB1, RB1-DT, RB1CC1, RBBP4, RBBP5, RBBP6, RBBP9, RBFADN, RBFOX2, RBKS, RBL1, RBM12, RBM15, RBM15-AS1, RBM15B, RBM17,
RBM18, RBM19, RBM22, RBM23, RBM25, RBM28, RBM3, RBM33, RBM33-DT, RBM38, RBM39, RBM4, RBM42, RBM43, RBM45, RBM47, RBM4B, RBM6, RBM7, RBM8A, RBMS1, RBMS2, RBMS3-AS3, RBMX, RBMX2,
RBMXL1, RBP1, RBP4, RBPJ, RBPMS-AS1, RBSN, RCAN1, RCAN3, RCBTB2, RCC1, RCC1L, RCC2, RCC2-AS1, RCCD1, RCE1, RCHY1, RCL1, RCN1, RCN2, RCOR1, RCOR2, RCOR3, RDH10-AS1, RDH12, RDH13,
RDH14, RECQL, REEP4, REL, REL-DT, RELB, RELT, REPIN1, REPS1, RERE, RERG, RESF1, RESP18, REST, RETREG2, RETSAT, REV1, REV3L, REX1BD, REXO4, REXO5, RF02164, RFC1, RFC2, RFC3,
RFC4, RFC5, RFESD, RFFL, RFK, RFNG, RFPL2, RFT1, RFX1, RFX2, RFX4, RGCC, RGL2, RGL3, RGMB, RGN, RGP1, RGPD8, RGS10, RGS12, RGS14, RGS20, RGS3, RGS5, RGS6,
RGS9, RHAG, RHBDD1, RHBDD3, RHBDF1, RHBDF2, RHBG, RHEX, RHNO1, RHOB, RHOBTB3, RHOC, RHOD, RHOF, RHOG, RHOT2, RHOV, RIC8B, RIGI, RILP, RILPL1, RIMOC1, RIN1, RING1, RINL,
RIOK2, RIOK3, RIPK1, RIPK2, RIPK4, RIPOR1, RIPOR2, RIPOR3, RIT1, RITA1, RLF, RLIG1, RLIM, RLN3, RMC1, RMDN1, RMDN2, RMDN3, RMI1, RMI2, RMND1, RMND5A, RMND5B, RMP24, RMP64,
RMRP, RN7SK, RN7SKP114, RN7SKP168, RN7SKP175, RN7SKP192, RN7SKP193, RN7SKP91, RN7SKP92, RN7SL105P, RN7SL118P, RN7SL2, RN7SL3, RN7SL346P, RN7SL356P, RN7SL363P, RN7SL371P, RN7SL382P, RN7SL429P, RN7SL494P, RN7SL513P, RN7SL521P, RN7SL525P, RN7SL621P, RN7SL635P,
RN7SL644P, RN7SL648P, RN7SL653P, RN7SL688P, RN7SL708P, RN7SL736P, RN7SL774P, RN7SL812P, RN7SL832P, RN7SL850P, RN7SL853P, RNA5S11, RNA5SP144, RNA5SP146, RNA5SP155, RNA5SP180, RNA5SP19, RNA5SP21, RNA5SP221, RNA5SP237, RNA5SP242, RNA5SP243, RNA5SP283, RNA5SP324, RNA5SP40,
RNA5SP429, RNA5SP456, RNA5SP477, RNA5SP493, RNA5SP60, RNA5SP72, RNA5SP89, RNA5SP96, RNASE11, RNASE4, RNASEH1, RNASEH1-DT, RNASEH2B, RNASET2, RND1, RND2, RNF10, RNF103, RNF103-CHMP3, RNF11, RNF111, RNF113A, RNF114, RNF121, RNF123,
RNF125, RNF126, RNF128, RNF13, RNF130, RNF139, RNF139-DT, RNF14, RNF141, RNF144B, RNF145, RNF149, RNF150, RNF166, RNF168, RNF185, RNF187, RNF19A, RNF19B, RNF20, RNF208, RNF213, RNF215, RNF216, RNF216P1,
RNF220, RNF24, RNF26, RNF34, RNF41, RNF43, RNF5, RNF6, RNF8, RNFT2, RNGTT, RNH1, RNMT, RNPEP, RNPEPL1, RNPS1, RNU1-1, RNU1-103P, RNU1-134P, RNU1-19P, RNU1-22P, RNU1-38P, RNU1-47P, RNU1-6P, RNU11,
RNU12, RNU2-17P, RNU2-2, RNU2-63P, RNU4-2, RNU4-92P, RNU5A-1, RNU5A-8P, RNU5D-1, RNU5E-1, RNU5E-4P, RNU5E-6P, RNU5F-1, RNU6-1025P, RNU6-1057P, RNU6-1068P, RNU6-1106P, RNU6-1131P, RNU6-1154P, RNU6-1196P, RNU6-1216P, RNU6-1273P, RNU6-1276P, RNU6-1290P, RNU6-1299P,
RNU6-1301P, RNU6-1322P, RNU6-1333P, RNU6-169P, RNU6-189P, RNU6-2, RNU6-218P, RNU6-237P, RNU6-285P, RNU6-287P, RNU6-304P, RNU6-316P, RNU6-317P, RNU6-323P, RNU6-409P, RNU6-430P, RNU6-433P, RNU6-437P, RNU6-490P, RNU6-514P, RNU6-559P, RNU6-55P, RNU6-563P, RNU6-596P, RNU6-599P,
RNU6-611P, RNU6-615P, RNU6-645P, RNU6-652P, RNU6-65P, RNU6-678P, RNU6-693P, RNU6-7, RNU6-728P, RNU6-745P, RNU6-800P, RNU6-813P, RNU6-821P, RNU6-823P, RNU6-874P, RNU6-880P, RNU6-883P, RNU6-9, RNU6-914P, RNU6-927P, RNU6-92P, RNU6-954P, RNU6ATAC, RNU7-1, RNU7-160P,
RNU7-183P, RNU7-27P, RNU7-70P, RNVU1-14, RNVU1-15, RNVU1-19, RNVU1-2, RNVU1-24, RNVU1-26, RNVU1-27, RNVU1-28, RNVU1-3, RNVU1-31, RNVU1-34, RNVU1-4, RNVU1-6, RNVU1-7, RNY1P6, RNY1P9, RNY3P11, RNY3P16, RNY4P10, RO60, ROBO3, ROBO4,
ROCK2, ROGDI, ROM1, ROMO1, ROR1, ROR2, RORC, RP1, RP2, RP9, RPA3, RPAP3, RPE, RPF1, RPF2, RPGR, RPGRIP1, RPGRIP1L, RPH3A, RPH3AL, RPL10, RPL10A, RPL10P15, RPL12, RPL12P3,
RPL13, RPL13A, RPL13AP27, RPL13P5, RPL15, RPL17, RPL17-C18orf32, RPL18, RPL18A, RPL18P11, RPL19, RPL21, RPL21P40, RPL21P43, RPL22, RPL22L1, RPL22P19, RPL23AP18, RPL23AP21, RPL23AP42, RPL23AP5, RPL23AP7, RPL23AP77, RPL23AP79, RPL23AP82,
RPL23AP85, RPL24, RPL26, RPL26L1, RPL26L1-AS1, RPL27, RPL27A, RPL28, RPL29, RPL3, RPL30P12, RPL31, RPL31P24, RPL31P38, RPL32, RPL32P18, RPL32P27, RPL34, RPL34-DT, RPL34P1, RPL35AP17, RPL36, RPL36P8, RPL37, RPL37A,
RPL37A-DT, RPL38, RPL39, RPL4, RPL41, RPL4P6, RPL5, RPL6, RPL7P18, RPL7P19, RPL7P25, RPL7P44, RPL8, RPL9P14, RPLP0P12, RPLP1, RPLP2P4, RPN1, RPP21, RPP25L, RPP38, RPP38-DT, RPRD1A, RPRD1B, RPRM,
RPS10, RPS10-NUDT3, RPS12, RPS13, RPS14, RPS15, RPS15A, RPS15AP29, RPS16, RPS17, RPS19BP1, RPS20, RPS20P28, RPS24, RPS25, RPS26, RPS27, RPS28, RPS2P32, RPS2P36, RPS3, RPS3A, RPS4X, RPS4XP11, RPS4XP16,
RPS4Y1, RPS5, RPS6, RPS6KA1, RPS6KA3, RPS6KB1, RPS6KB2, RPS7, RPS7P1, RPS8, RPS9, RPSAP31, RPSAP54, RPSAP65, RPTOR, RRAGA, RRAGB, RRAGC, RRAGC-DT, RRAS, RRAS2, RRBP1, RREB1, RRM1, RRM2,
RRM2B, RRN3, RRP12, RRP15, RRP1B, RRP7A, RRP7BP, RRP8, RRP9, RRS1, RRS1-DT, RS1, RSAD1, RSBN1, RSBN1L, RSF1, RSL24D1, RSPH10B2, RSPH14, RSPH3, RSRC1, RSRC2, RSRP1, RSU1, RTEL1,
RTF1, RTF2, RTKN, RTKN2, RTL10, RTL9, RTN4, RTTN, RUBCNL, RUFY3, RUMY2, RUNDC1, RUNDC3A, RUSC1, RUSF1, RUSF1-DT, RUVBL1, RUVBL2, RWDD1, RWDD3, RWDD3-DT, RWDD4, RXFP4, RXRA, RXRB,
RXRG, RYR1, S100A1, S100A11, S100A13, S100A14, S100A16, S100A2, S100A9, S100P, S100PBP, S100Z, S1PR4, S1PR5, SAA4, SAAL1, SAC3D1, SACK1A, SACK1D, SACK1G, SACK1H, SACM1L, SAE1, SAFB, SAFB2
